Organism: Homo sapiens
Source: miEAA, miRBase Seed family mature

microRNAs (1):
- hsa-miR-544b

microRNA set: CCUGAGG
